ZNF230 (zinc finger protein 230)
Homo sapiens, ChEA3 tissue library, fibroblast

Content: genes co-expressed with the factor in samples of this tissue

Co-expressed genes (300):
RP11-809N15.3, GGT6, DMBT1L1, MDS2, CLNK, FRRS1L, ATP1B4, TMPRSS11BNL, TVP23C, IYD, FTLP2, SLC4A1APP2, RP11-506B6.5, TMEM105, NOS2P3, CSNK1A1, PTPN7, NLRP12, LCN15, RSPH10B, RSPH10B2, SLC26A8, RPL7P43, NENFP1, WBP2NL,
AC156455.2, OTUD6A, TBC1D27P, NYAP2, ZNF345, HSPE1P10, CTD-2272D18.2, C2orf81, RP11-216N14.10, AC006033.22, CFAP107, HAMP, RPS27P16, RP11-480I12.9, ANKRD45, RP5-1000K24.2, CEACAM22P, PRRG4, LILRA2, MZB1, GFI1B, CFAP97D1, SIDT1, PRSS40A, PRAM1,
CEACAM8, C1orf167, BDH1, BICC1, STRC, CA5A, MKRN9P, MTPAP, PLA2G4E, RP11-111F16.2, SLC22A11, NIBAN3, SFTPB, RP11-307A17.2, TMEM191C, ATP6V0D2, TMEM145, DNAAF1, RP11-575G13.2, IARS2P1, CYP2B7P, CYP4F8, APOC1P1, PSPN, PDE6A,
CABP4, RP11-124D2.7, IKZF3, CDH17, TNFSF14, ABCC6, TMEM239, TCF23, MAST1, ZDHHC8BP, ZFP14, NLRP8, EIF2S3, RASSF6, EEF1A1P25, NOS1, RP11-624J6.2, RP1L1, LILRA6, TNFRSF9, RP11-567M21.3, SLC51A, WDR93, IL23R, ZFX,
EYS, DPYSL2, MYO1F, CFAP221, RP11-169K16.8, ATP1A4, SEC14L4, PLA2G2D, PTEN, SLFN12L, TMEM266, DGKB, NR1I3, MIER1, CTC-281F24.3, PRR19, NUP42, AARD, RINL, FAM186A, SPN, CIROZ, GYG2P1, HYAL4, OLA1P3,
TMEM170A, RP11-9D8.1, VWA5B1, MYL10, GOLGA8R, CR1, FTLP5, ADGRG2, PRXL2C, NCMAP, XKR9, TBL1XR1, MEFV, LILRB1, HSP90AA6P, MIOX, AGXT, KCNK3, CCL22, RP11-466F5.6, TRIM58, LYL1, SLC36A3, DMC1, CHP1,
LA16C-431H6.6, PRR3, RP11-278L15.6, CYP1A2, CAPZA1, RP11-231P20.6, SOX7, ANKLE1, SLC14A2, ZC3H12B, PLIN5, SERPINA10, PDE1B, AEBP2, RP11-339B9.1, OR1J4, RP11-407P2.1, PCDHA9, RAP2B, LSM12, SLIRP-OT1, FAM47E, PBOV1, YWHAQP5, MOB1A,
CTD-2547L16.3, CCDC88B, PRKXP1, CD163, SRARP, SLC52A3, CHRM5, UTP11, KLK10, TARS3, PLEKHD1, SLC23A3, STMND1, OR4A14P, GPR26, FUT6, RP11-405L18.4, RUNX1T1, RPL7P58, RPL5P8, TMEM68, TECRL, PINLYP, TRAPPC2, RP11-153M7.3,
LDLRAD1, PSG10P, AL365202.1, TRPV3, ZNF674, N4BP2L2, PIGP, RP11-288E14.2, KCP, LINC00933, PAFAH1B2, CLEC7A, FAM9C, TMC7, DCDC1, CD84, CACUL1, TMEM154, CCDC30, EPS15P1, VSIG1, ZNF843, FNIP1, PTGES3L, UGT2A1,
GLIPR1L2, PCDHGA8, RPL23AP74, CAGE1, FAM221A, HSH2D, RP11-74M13.4, GS1-111G14.1, C9orf85, AP002962.1, CTB-134H23.3, WNT9B, LDHAL6CP, EEF1A1P2, SRSF6, RPS6KL1, FAM153B, FCRL2, RP11-294O2.1, ACTG1P9, RP11-58E21.1, LY9, SLC47A1, C2orf80, RP1-217P22.2,
PSME2P2, SYTL1, AC008072.1, CFAP69, TOR1AIP2, SLC30A2, HRH4, RPL3P8, ZNF568, NOTCH4, RPL7P50, SULT2B1, CDC20B, KLHL26, TRPM8, GP2, LCLAT1, BRDT, AL353898.1, ZNF835, RPL3P6, CCDC158, C6orf62, RP5-961K14.2, DCX,
C1orf174, MRLN, FER1L5, RP11-382D8.5, FGD5P1, ZNF670-ZNF695, RPS6KA5, ADGRD2, FRMPD3, DRC8, LGSN, CTC-487M23.8, ACSM2A, ABC13-48559800H2.2, GTF2IP7, CTTN, CATSPERB, TRA2A, ENPP6, SH2D3A, OR7E94P, KCNC2, ARIH2OS, CTD-2158P22.1, WDR97
